TG(20:3n6/22:1(13Z)/18:4(6Z,9Z,12Z,15Z))
Homo sapiens, Harmonizome dataset HMDB Metabolites of Enzymes

Link: http://www.hmdb.ca/metabolites/HMDB53815
Set type: metabolite
Association: protein-metabolite associations by manual literature curation
Measurement: association by literature curation

Genes (34):
APOA1 APOA4 APOA5 APOB APOC3 APOE CD36 CEL CES1 CETP CPT1A CPT1B CPT2 DGAT1 DGAT2 LIPA LIPC LIPE LIPF LIPG LPL MGLL MOGAT1 MOGAT2 MOGAT3
MTTP P4HB PLB1 PNLIP PNLIPRP1 PNLIPRP2 PNPLA3 PNPLA4 SLC27A1
